mitochondrial ribosome
Candidozyma auris, Gene Ontology annotations

A ribosome found in the mitochondrion of a eukaryotic cell; contains a characteristic set of proteins distinct from those of cytosolic ribosomes.

Identifier: GO:0005761
Parent terms: is a organellar ribosome; part of mitochondrial matrix
Child terms with annotated genes: mitochondrial small ribosomal subunit (1)
Aspect: cellular component
Evidence codes: IEA electronic annotation

Genes annotated directly (2):
- B9J08_000569: located in, IEA
- CJI97_000572: located in, IEA

Further genes annotated to more specific terms (1):
CJI97_004249
